Organism: Homo sapiens
Source: ChEA3 tissue library, lymphatic
Content: genes co-expressed with the factor in samples of this tissue

Co-expressed genes (300):
SLC4A8, RP11-267J23.1, AC009414.1, RPL21P111, RPL12P13, ADAM5, RPL12P17, CTD-2090I13.3, RPL12P32, RP11-501C14.9, AACS, RP5-859M6.1, RPL21P4, PTMAP3, RPL13P, RP11-53I6.1, RPSAP36, AC079834.1, RPS18P6, RPS27AP3, RPL12P33, RP11-8J23.1, RPL21P1, RP11-159H22.1, RPL21P11,
RPL13AP3, RPS18P12, RPL21P9, RPL35AP35, RPL19P21, RPS4XP2, RPL10AP2, RPL21P67, KIAA0586, RPS4XP6, RPL35AP33, AC009961.2, EEF1A1P17, CRPPA, RP11-568J23.1, RPL13AP23, RPL23AP75, RPL31P49, KCNMB4, RPL36A-HNRNPH2, RP11-146N23.1, RPL17P41, RP11-248J23.5, RP11-624L12.1, RP11-494M8.1,
RPL30P14, RPL12P35, RPS2P35, RP11-392P7.1, RPLP0P2, RPL10P5, RPL23AP57, RP11-613H2.2, RP11-270M14.1, RP5-1106E3.1, WDR31, RPL29P33, HSPD1P1, RPS2P4, RPL29P25, RP11-941H19.2, RP11-16F15.2, RPL15P2, ATP5F1AP2, RPS6P22, RP11-432F4.2, RP11-14K2.1, RPL7P44, DACT3, ARGFXP1,
RPS10P28, RPL12P6, RP11-462L8.2, RP11-367G18.2, ZNF546, VDAC1P2, UBA52P7, RPL21P126, PLEKHJ1, EEF1A1P4, DNAJC17, RPL7AP34, HMGB1P26, RPS4XP11, RPS7P4, RP3-486D24.1, RPL7AP58, HMGB1P13, S1PR3, RP3-375P9.2, AC093107.7, RPL35P1, MAPK9, MTFMT, RPL10AP5,
ZNF283, HSPD1P8, RPL7P12, ZNF570, RPS3AP25, RP4-706A16.3, RPS3AP52, RPS3AP22, RPSAP19, RP11-200A13.2, RPL9P18, GAPDHP29, RPS3AP44, COA5, RP11-49K24.6, AC005262.4, RPL29P7, EEF1A1P25, ZNF268, RPL4P2, RANP6, HNRNPA1P18, ZNF492, RP11-84H6.1, ARGFX,
HSP90AB7P, EEF1A1P24, EEF1A1P13, RP1-40G4P.1, RPS7P10, RP11-7D5.2, RPL7P10, SYT5, DDX19A, RPL7P26, CFAP97D1, RPS4XP8, HMGB1P39, EEF1A1P33, RP11-809N15.3, RP4-595K12.1, EEF1A1P22, RP1-292B18.1, UBXN2A, RPL3P1, AC012454.4, C12orf43, DSTNP4, RPS15AP12, RPL13P2,
TRIM16L, RPS10P27, CTD-2651B20.4, RPL39L, FKRP, CTD-2161E19.1, RP11-297L17.6, RPSAP76, CIMIP2A, RP11-416L21.1, TPT1P5, POLR3A, RPL21P18, RPL3P9, RP11-561B11.1, PLCD4, SANBR, TSLIG1, RPSAP49, AC093698.1, RPS11P7, RP4-775C13.1, ZNF221, EEF1A1P8, CTD-2063L20.1,
RP11-566K19.12, SHC1P2, CYP20A1, DOC2A, AC005795.1, RP11-365F18.3, ZKSCAN3, RP11-30K9.1, BTBD10P1, EEF1A1P11, UBE2NL, AC002310.17, RSPH9, RPL12P1, RHBG, AC016712.1, RPL34P31, RP11-277B15.1, AC004129.9, CCT5P2, GNL3L, MTND2P12, THAP12P2, RP11-36C20.1, C17orf75,
PCDHA9, RPL14P3, RPL3P3, BLCAP, ZNF714, RP11-342F17.1, BOLA2, CTD-2122P11.1, RPL31P1, PSMD10P2, EEF1GP3, RPL21P135, BZW1P1, AP000436.4, RPL13AP6, RP11-685B14.1, HMGB1P45, RP11-522B15.1, HYPK, EIF4BP3, RP11-314A20.1, RBM22P2, VPS35P1, RPL7P20, RP11-6K23.1,
RPS6P20, AC010904.1, ACOXL, AC074121.4, GPALPP1, RPS26P54, AL354828.1, MMACHC, EIF2S2P2, RPL17P50, RP11-253E3.1, RPSAP15, MS4A10, AC016739.2, RPS27AP1, UQCRHL, RPS12P23, RPL7P48, AC019181.3, SEPTIN7P5, RP11-151F5.2, RPSAP8, MARCKSL1P2, RPL21P134, ZNF674,
MTND4P30, TPM3P4, FDPSP1, CTC-398G3.2, RP11-2J18.1, EEF1A1P16, RP11-618N24.1, DHX9P1, CTC-260F20.3, SETP2, SAG, ZNF277, RP11-419M24.5, RP11-339B9.1, RIPPLY3, RP11-104D3.2, LYRM7, RPS4XP18, DDTL, MRPS17P1, RP11-503N18.5, CDC42P5, RP11-112J1.1, RP11-175P19.2, RP11-468E2.4,
CMB9-22P13.1, RPSAP61, RPL7AP66, RPSAP31, AC006539.2, VDAC1P5, BSND, EIF3CL, SPINK9, RP11-795H16.2, RPSAP29, AQP6, DBP, RPS3AP26, TRNAU1AP, RPS3P6, PPP5D1P, FSAF1, CACNG8, LDHBP1, TERB1, TTC19, DDX52, ZFP30, LRRC57

Transcription factor: KIN (Kin17 DNA and RNA binding protein)
